cardiac muscle cell development (GO:0055013)
Homo sapiens, miEAA, GO Annotations indirect mature

microRNAs (292):
hsa-miR-205-5p, hsa-miR-130a-3p, hsa-miR-363-5p, hsa-miR-1237-5p, hsa-miR-133a-3p, hsa-miR-6778-3p, hsa-miR-3065-3p, hsa-miR-29c-3p, hsa-miR-5196-5p, hsa-miR-6790-3p, hsa-miR-6888-5p, hsa-miR-330-3p, hsa-miR-941, hsa-miR-3666, hsa-miR-3161, hsa-miR-4423-5p, hsa-miR-8062, hsa-miR-6881-5p, hsa-miR-296-5p, hsa-miR-203a-3p, hsa-miR-567, hsa-miR-374b-5p, hsa-miR-1234-3p, hsa-miR-199a-3p, hsa-miR-141-5p,
hsa-miR-4668-3p, hsa-miR-4279, hsa-miR-101-5p, hsa-miR-1273h-5p, hsa-miR-3135b, hsa-miR-4455, hsa-miR-6820-5p, hsa-miR-4488, hsa-miR-424-5p, hsa-miR-297, hsa-miR-3942-3p, hsa-miR-4297, hsa-miR-15b-5p, hsa-miR-378a-5p, hsa-miR-101-3p, hsa-miR-760, hsa-miR-4447, hsa-miR-144-3p, hsa-miR-423-3p, hsa-miR-4716-3p, hsa-miR-4282, hsa-miR-3652, hsa-miR-7515, hsa-miR-6126, hsa-miR-34b-3p,
hsa-miR-16-5p, hsa-miR-548c-3p, hsa-miR-454-3p, hsa-miR-374a-5p, hsa-miR-5694, hsa-miR-30c-2-3p, hsa-miR-4295, hsa-miR-1908-5p, hsa-miR-3179, hsa-miR-95-5p, hsa-miR-1296-3p, hsa-miR-4747-5p, hsa-miR-329-3p, hsa-miR-718, hsa-miR-6822-3p, hsa-miR-6793-5p, hsa-miR-942-3p, hsa-miR-555, hsa-miR-8057, hsa-miR-30c-1-3p, hsa-miR-6766-5p, hsa-miR-551b-5p, hsa-miR-5193, hsa-miR-185-5p, hsa-miR-340-3p,
hsa-miR-557, hsa-miR-6875-5p, hsa-miR-6077, hsa-miR-367-5p, hsa-miR-3689c, hsa-miR-3622b-5p, hsa-miR-126-5p, hsa-miR-335-5p, hsa-miR-640, hsa-miR-6756-5p, hsa-miR-17-5p, hsa-miR-646, hsa-miR-4524a-5p, hsa-miR-495-3p, hsa-miR-6827-3p, hsa-miR-449b-3p, hsa-miR-504-3p, hsa-miR-6769a-5p, hsa-miR-4263, hsa-miR-5692b, hsa-miR-6772-5p, hsa-miR-3689b-3p, hsa-miR-1293, hsa-miR-512-3p, hsa-miR-3941,
hsa-miR-4775, hsa-miR-374b-3p, hsa-miR-34a-5p, hsa-miR-199a-5p, hsa-miR-4745-3p, hsa-miR-4683, hsa-miR-4697-5p, hsa-miR-6780a-5p, hsa-miR-744-3p, hsa-miR-5582-5p, hsa-miR-1277-5p, hsa-miR-3924, hsa-miR-509-3p, hsa-miR-6838-5p, hsa-miR-887-5p, hsa-miR-4480, hsa-miR-296-3p, hsa-miR-96-3p, hsa-miR-342-3p, hsa-miR-301a-3p, hsa-miR-1252-3p, hsa-miR-146a-3p, hsa-miR-134-5p, hsa-miR-2276-3p, hsa-miR-6748-5p,
hsa-miR-26a-5p, hsa-miR-9-5p, hsa-miR-1-3p, hsa-miR-593-3p, hsa-miR-299-3p, hsa-miR-6847-3p, hsa-miR-576-5p, hsa-miR-520g-3p, hsa-miR-106a-5p, hsa-miR-6745, hsa-miR-4483, hsa-miR-320a-3p, hsa-miR-16-1-3p, hsa-miR-5693, hsa-miR-372-3p, hsa-miR-513a-3p, hsa-miR-3150b-3p, hsa-miR-324-5p, hsa-miR-660-3p, hsa-miR-3148, hsa-miR-609, hsa-miR-6807-5p, hsa-miR-660-5p, hsa-miR-5682, hsa-miR-128-1-5p,
hsa-miR-4735-5p, hsa-miR-3689a-3p, hsa-miR-4784, hsa-miR-1297, hsa-miR-501-5p, hsa-miR-1-5p, hsa-miR-562, hsa-miR-568, hsa-miR-3163, hsa-miR-3126-5p, hsa-miR-599, hsa-miR-1538, hsa-miR-7-2-3p, hsa-miR-497-5p, hsa-miR-20a-5p, hsa-miR-130b-3p, hsa-miR-4481, hsa-miR-1825, hsa-miR-2681-5p, hsa-miR-186-5p, hsa-miR-3606-3p, hsa-miR-494-3p, hsa-miR-4472, hsa-miR-500a-5p, hsa-miR-195-5p,
hsa-miR-205-3p, hsa-miR-4493, hsa-miR-6847-5p, hsa-miR-373-3p, hsa-miR-429, hsa-miR-361-5p, hsa-miR-145-5p, hsa-miR-451b, hsa-miR-7-1-3p, hsa-miR-6781-5p, hsa-miR-7107-5p, hsa-miR-362-3p, hsa-miR-1267, hsa-miR-125a-5p, hsa-miR-5011-5p, hsa-miR-6777-3p, hsa-miR-4524b-5p, hsa-miR-6788-5p, hsa-miR-199b-5p, hsa-miR-1322, hsa-miR-663a, hsa-miR-5692c, hsa-miR-6821-3p, hsa-miR-4699-3p, hsa-miR-6814-5p,
hsa-miR-6873-5p, hsa-miR-6871-3p, hsa-miR-107, hsa-miR-577, hsa-miR-3646, hsa-miR-4766-5p, hsa-miR-126-3p, hsa-miR-3622a-5p, hsa-miR-200b-3p, hsa-miR-4423-3p, hsa-miR-1182, hsa-miR-92a-3p, hsa-miR-6501-5p, hsa-miR-106a-3p, hsa-miR-15a-5p, hsa-miR-5697, hsa-miR-200c-3p, hsa-miR-4725-3p, hsa-miR-301b-3p, hsa-miR-4719, hsa-miR-21-5p, hsa-miR-4745-5p, hsa-miR-6514-3p, hsa-miR-3662, hsa-miR-6780b-5p,
hsa-miR-6864-5p, hsa-miR-4465, hsa-miR-6769b-5p, hsa-miR-6811-3p, hsa-miR-8485, hsa-miR-140-5p, hsa-miR-302d-3p, hsa-miR-20b-5p, hsa-miR-214-3p, hsa-miR-6779-5p, hsa-miR-4284, hsa-miR-6848-5p, hsa-miR-1281, hsa-miR-125a-3p, hsa-miR-625-5p, hsa-miR-375-3p, hsa-miR-590-3p, hsa-miR-181a-5p, hsa-miR-147a, hsa-miR-5688, hsa-miR-5692a, hsa-miR-214-5p, hsa-miR-26b-5p, hsa-miR-6759-5p, hsa-miR-670-5p,
hsa-miR-5581-5p, hsa-miR-615-3p, hsa-miR-3135a, hsa-miR-6124, hsa-miR-106b-5p, hsa-miR-206, hsa-miR-4747-3p, hsa-miR-29b-3p, hsa-miR-1305, hsa-miR-7-5p, hsa-miR-6504-3p, hsa-miR-190a-3p, hsa-miR-6787-5p, hsa-miR-504-5p, hsa-miR-520h, hsa-miR-503-5p, hsa-miR-603, hsa-miR-30b-3p, hsa-miR-93-5p, hsa-miR-218-5p, hsa-miR-369-3p, hsa-miR-128-2-5p, hsa-miR-29a-3p, hsa-miR-4497, hsa-miR-410-3p,
hsa-miR-6846-5p, hsa-miR-1976, hsa-miR-24-3p, hsa-miR-6794-5p, hsa-miR-598-5p, hsa-miR-6513-3p, hsa-miR-507, hsa-miR-4430, hsa-miR-150-5p, hsa-miR-122-5p, hsa-miR-513c-3p, hsa-miR-6870-3p, hsa-miR-4789-5p, hsa-miR-383-5p, hsa-miR-3978, hsa-miR-4271, hsa-miR-378a-3p
